# regulation of fatty acid transport

Organism: Sus scrofa
Source: Gene Ontology annotations
Aspect: biological process
Evidence codes: IBA biological aspect of ancestor

Any process that modulates the frequency, rate or extent of fatty acid transport.

Genes annotated directly (1):
- REPIN1 (replication initiator 1): involved in, IBA

Further genes annotated to more specific terms (14):
- ACSL5 (acyl-CoA synthetase long chain family member 5)
- AVPR1B (vasopressin receptor 1B)
- EPRS1 (glutamyl-prolyl-tRNA synthetase 1)
- FIS1 (fission, mitochondrial 1)
- IRS2 (insulin receptor substrate 2)
- MIF (macrophage migration inhibitory factor)
- PLA2G10
- PLA2R1 (phospholipase A2 receptor 1)
- SYK (spleen associated tyrosine kinase)
- THBS1 (thrombospondin 1)
- TNFRSF11A (TNF receptor superfamily member 11a)
- TNFSF11 (TNF superfamily member 11)
- TP53 (tumor protein p53)
- TRPV4 (transient receptor potential cation channel subfamily V member 4)

Identifier: GO:2000191
Parent terms: is a regulation of lipid transport; is a regulation of organic acid transport
Regulates: regulates fatty acid transport
Child terms with annotated genes: regulation of icosanoid secretion (9); regulation of long-chain fatty acid import into cell (4); negative regulation of fatty acid transport (3); positive regulation of fatty acid transport (8)
